Disease: IMAGe syndrome
Species: Homo sapiens
Database: Alliance of Genome Resources disease annotations
Description: A syndrome that is characterized by intrauterine growth restriction, metaphyseal dysplasia, adrenal hypoplasia congenita, genital abnormalities and has material basis in heterozygous mutation in the CDKN1C gene.
Identifier: DOID:0050885
Synonyms: Adrenal Hypoplasia, Cytomegalic Type; IMAGE; intrauterine growth restriction, metaphyseal dysplasia, adrenal hypoplasia congenita, genital abnormalities; intrauterine growth retardation, metaphyseal dysplasia, adrenal hypoplasia congenita, and genital anomalies
Parent terms: is a syndrome; is a osteochondrodysplasia; is a Urogenital Abnormalities; is a Fetal Growth Retardation; is a Adrenal Insufficiency
Evidence codes: IAGP association of genotype and phenotype

Associated genes (1):
- CDKN1C (cyclin dependent kinase inhibitor 1C): implicated, IAGP
